Gene list: regulation of protein localization to nucleus (GO:1900180)
Species: Caenorhabditis elegans
Database: WormEnrichr library GO Biological Process GeneRIF
Set type: genes linked to the term through PubMed papers that mention both

Genes (48):
- lem-3 (Ankyrin repeat and LEM domain-containing protein 1 homolog)
- pop-1 (Protein pop-1)
- par-1 (Serine/threonine-protein kinase par-1)
- apr-1 (Adenomatous polyposis coli protein;Adenomatous polyposis coli protein-related protein 1)
- cki-1 (Cyclin-dependent kinase inhibitor 1)
- figl-1 (AAA domain-containing protein;Fidgetin-like protein 1;Spastin/Vps4 C-terminal domain-containing protein)
- let-99 (Protein let-99)
- lin-35 (Retinoblastoma-like protein homolog lin-35)
- pinn-1 (Peptidyl-prolyl cis-trans isomerase)
- trx-1 (Thioredoxin-1)
- nrde-3 (Nuclear RNAi defective-3 protein)
- myrf-1 (Myelin regulatory factor homolog 1, N-terminal)
- lin-18 (Inactive tyrosine-protein kinase RYK)
- pry-1 (Axin-like protein pry-1)
- hlh-30 (Helix-loop-helix protein 30)
- ocr-2 (Ion transport domain-containing protein)
- sop-2 (Polycomb protein sop-2;SAM domain-containing protein)
- efl-1 (E2F/DP family winged-helix DNA-binding domain-containing protein)
- sys-1 (Beta-catenin homolog sys-1)
- wrm-1 (Armadillo repeat-containing protein wrm-1)
- hsp-16.2 (Heat shock protein hsp-16.2;SHSP domain-containing protein)
- pgl-1 (Guanyl-specific ribonuclease pgl-1)
- dpy-30 (Dosage compensation protein dpy-30)
- kri-1 (FERM domain-containing protein)
- lin-8 (Protein lin-8)
- atfs-1 (Stress activated transcription factor atfs-1)
- nhr-60 (Nuclear hormone receptor family member nhr-60)
- par-3 (PDZ domain-containing protein;Partitioning defective protein 3)
- smk-1 (Serine/threonine-protein phosphatase 4 regulatory subunit 3-like central domain-containing protein)
- tank-1 (Poly)
- stip-1 (Septin and tuftelin-interacting protein 1 homolog;Tuftelin interacting protein N-terminal domain-containing protein)
- gcs-1 (Glutamate--cysteine ligase)
- zen-4 (Kinesin-like protein)
- sor-1 (Sop-2-related protein 1)
- eak-7 (MTOR-associated protein MEAK7)
- bar-1 (Beta-catenin/armadillo-related protein 1)
- fbf-2 (Fem-3 mRNA-binding factor 2)
- skn-1 (BZIP domain-containing protein;Protein skinhead-1)
- him-5 (High Incidence of Males (increased X chromosome loss))
- daf-16 (Forkhead box protein O)
- dlc-1 (Dynein light chain 1, cytoplasmic)
- plk-1 (Serine/threonine-protein kinase plk-1)
- npp-19 (Nucleoporin NUP35)
- rle-1 (Regulation of longevity by E3 ubiquitin-protein ligase)
- dapk-1 (Death-associated protein kinase dapk-1;non-specific serine/threonine protein kinase)
- sydn-1 (Synaptic defective enhancer 1)
- zfp-1 (Zinc finger protein zfp-1)
- pmk-1 (Mitogen-activated protein kinase pmk-1)
